cortical granule exocytosis
Sus scrofa, Gene Ontology annotations

The process of secretion by a cell that results in the release of intracellular molecules contained within a cortical granule by fusion of the vesicle with the plasma membrane of a cell. A cortical granule is a specialized secretory vesicle that is released during egg activation that changes the surface of the egg to prevent polyspermy.

Identifier: GO:0060471
Parent terms: is a calcium-ion regulated exocytosis; part of prevention of polyspermy
Aspect: biological process
Evidence codes: IEA electronic annotation

Genes annotated directly (1):
- MYH9 (myosin heavy chain 9): involved in, IEA
